Organism: Canis lupus familiaris
Source: Gene Ontology annotations
Aspect: biological process
Evidence codes: IEA electronic annotation

Genes annotated directly (3):
- PINK1 (PTEN induced kinase 1): involved in, IEA
- PRKN (parkin RBR E3 ubiquitin protein ligase): involved in, IEA
- VPS35 (VPS35 retromer complex component): involved in, IEA

GO term: mitochondrion to lysosome vesicle-mediated transport
Vesicle-mediated transport of cargo from the mitochondrion to the lysosome, mediated by a mitochondrion-derived vesicle.
Identifier: GO:0099074
Synonyms: mitochondrion to lysosome transport
Parent terms: is a mitochondrial transport; is a lysosomal transport; is a mitochondrion-derived vesicle mediated transport
